# duodenal gastrinoma

Organism: Drosophila melanogaster
Source: Alliance of Genome Resources disease annotations
Evidence codes: IEA electronic annotation

Associated genes (1):
- Mnn1 (Menin 1): implicated via orthology, IEA based on MEN1 (Hsa)

Identifier: DOID:7959
Synonyms: duodenal gastrin-producing neuroendocrine tumor; duodenal G-cell gastrin producing tumor; gastrinoma of duodenum; malignant duodenal gastrinoma
Parent terms: is a duodenum cancer; is a small intestine neuroendocrine neoplasm; is a gastrinoma
